Gene set: FCGR2B
Species: Homo sapiens
Database: Harmonizome dataset Pathway Commons Protein-Protein Interactions
Description: Fc fragment of IgG, low affinity IIb, receptor (CD32). The protein encoded by this gene is a low affinity receptor for the Fc region of immunoglobulin gamma complexes. The encoded protein is involved in the phagocytosis of immune complexes and in the regulation of antibody production by B-cells. Variations in this gene may increase susceptibilty to systemic lupus erythematosus (SLE). Several transcript variants encoding different isoforms have been found for this gene. [provided by RefSeq, Jun 2010] (NCBI Entrez Gene Database, 2213)
Link: http://www.ncbi.nlm.nih.gov/gene/2213
Set type: interacting protein
Association: protein-protein associations from low-throughput or high-throughput protein-protein interaction data
Measurement: association by data aggregation

Genes (24):
- APCS (amyloid P component, serum)
- BLK (BLK proto-oncogene, Src family tyrosine kinase)
- CRK (CRK proto-oncogene, adaptor protein)
- CRP (C-reactive protein)
- CSK (C-terminal Src kinase)
- DOK1 (docking protein 1)
- ERG28 (ergosterol biosynthesis 28 homolog)
- FYN (FYN proto-oncogene, Src family tyrosine kinase)
- GRB2 (growth factor receptor bound protein 2)
- IGHG1 (immunoglobulin heavy constant gamma 1 (G1m marker))
- INPP5D (inositol polyphosphate-5-phosphatase D)
- INPPL1 (inositol polyphosphate phosphatase like 1)
- LY6E (lymphocyte antigen 6 family member E)
- LYN (LYN proto-oncogene, Src family tyrosine kinase)
- MAPK1 (mitogen-activated protein kinase 1)
- MAPK3 (mitogen-activated protein kinase 3)
- NCK1 (NCK adaptor protein 1)
- PLCG1 (phospholipase C gamma 1)
- PTPN11 (protein tyrosine phosphatase non-receptor type 11)
- PTPN6 (protein tyrosine phosphatase non-receptor type 6)
- RAF1 (Raf-1 proto-oncogene, serine/threonine kinase)
- RASA1 (RAS p21 protein activator 1)
- SHC1 (SHC adaptor protein 1)
- SRC (SRC proto-oncogene, non-receptor tyrosine kinase)
